Organism: Homo sapiens
Source: Harmonizome dataset GeneRIF Biological Term Annotations
Set type: biological term
Association: gene-biological term associations from literature-supported statements describing functions of genes
Measurement: association by literature curation

Genes (3):
- SEPTIN4 (septin 4)
- SEPTIN5 (septin 5)
- SEPTIN8 (septin 8)

Gene set: sept8
septin 8. This gene is a member of the septin family of nucleotide binding proteins, originally described in yeast as cell division cycle regulatory proteins. Septins are highly conserved in yeast, Drosophila, and mouse, and appear to regulate cytoskeletal organization. Disruption of septin function disturbs cytokinesis and results in large multinucleate or polyploid cells. Multiple alternatively spliced transcript variants encoding different isoforms have been found for this gene. [provided by RefSeq, Jul 2014] (NCBI Entrez Gene Database, 23176)
